Gene set: Cytotoxic CD4+ T Cell Liver Human
Species: Homo sapiens
Database: Enrichr library CellMarker 2024
Set type: marker genes of a cell type
Resource: http://bio-bigdata.hrbmu.edu.cn/CellMarker/

Genes (85):
ABCA2 ABI3 ADGRG1 ADGRG5 ADRB2 AGPAT4 AHNAK AKR1C3 APMAP ARL4C ARL5A CCL4 CCL5 CD244 CD300A CEP78 CHST12 CST7 CTSW CX3CR1 DSTN EFHD2 FCGR3A FCRL6 FGFBP2
FGR GK5 GLUL GNLY GSTP1 GZMA GZMB GZMH GZMM HOPX KLRG1 LGR6 LILRB1 LITAF LLGL2 LPCAT1 LYAR MBL2 MYBL1 MYO1F NKG7 NPRL2 OSBPL5 PAFAH2 PATL2
PLEK PLEKHA1 PLEKHG3 POFUT4 PPP1R9B PRF1 PROK2 PRSS23 PTCH1 PTGDS PTPN4 PXN PZP RAB29 RAP1B RAP2B RASSF1 RUNX3 S1PR5 SAMD3 SH3BP5 SLAMF7 SLC2A1 SPON2 SUN2
SYNE1 SYNE2 TGFBR3 TM4SF19 TMEM181 TTC16 TTC38 VCL ZEB2 ZNF683
